Organism: Homo sapiens
Source: Harmonizome dataset PhosphoSitePlus Substrates of Kinases
Set type: kinase
Association: substrate-kinase associations from low-throughput or high-throughput phosphoproteomics data
Measurement: association by data aggregation

Genes (6):
ACTR2, CHUK, CREB1, IKBKB, NFKB2, NFKBIA

Set: MAP3K14
mitogen-activated protein kinase kinase kinase 14. This gene encodes mitogen-activated protein kinase kinase kinase 14, which is a serine/threonine protein-kinase. This kinase binds to TRAF2 and stimulates NF-kappaB activity. It shares sequence similarity with several other MAPKK kinases. It participates in an NF-kappaB-inducing signalling cascade common to receptors of the tumour-necrosis/nerve-growth factor (TNF/NGF) family and to the interleukin-1 type-I receptor. [provided by RefSeq, Jul 2008] (NCBI Entrez Gene Database, 9020)
Link: http://www.ncbi.nlm.nih.gov/gene/9020
